microRNA set: maturation of 5.8S rRNA from tricistronic rRNA transcript (SSU-rRNA, 5.8S rRNA, LSU-rRNA) (GO:0000466)
Species: Homo sapiens
Database: miEAA, GO Annotations indirect mature

microRNAs (97):
- hsa-let-7e-5p
- hsa-miR-106b-3p
- hsa-miR-1228-3p
- hsa-miR-1234-3p
- hsa-miR-124-3p
- hsa-miR-125a-3p
- hsa-miR-125b-1-3p
- hsa-miR-1265
- hsa-miR-1277-5p
- hsa-miR-1302
- hsa-miR-1304-3p
- hsa-miR-1343-5p
- hsa-miR-149-3p
- hsa-miR-150-5p
- hsa-miR-190a-3p
- hsa-miR-193b-3p
- hsa-miR-196a-3p
- hsa-miR-1976
- hsa-miR-2392
- hsa-miR-2682-3p
- hsa-miR-27a-5p
- hsa-miR-30a-5p
- hsa-miR-3122
- hsa-miR-3135a
- hsa-miR-3150a-3p
- hsa-miR-3158-3p
- hsa-miR-3175
- hsa-miR-330-5p
- hsa-miR-335-5p
- hsa-miR-3613-3p
- hsa-miR-3615
- hsa-miR-3649
- hsa-miR-371a-5p
- hsa-miR-371b-5p
- hsa-miR-373-5p
- hsa-miR-378a-5p
- hsa-miR-3913-5p
- hsa-miR-3934-5p
- hsa-miR-4279
- hsa-miR-4298
- hsa-miR-4432
- hsa-miR-451b
- hsa-miR-4651
- hsa-miR-4696
- hsa-miR-4720-3p
- hsa-miR-4721
- hsa-miR-4722-3p
- hsa-miR-4728-5p
- hsa-miR-4731-5p
- hsa-miR-4793-3p
- hsa-miR-491-5p
- hsa-miR-5001-3p
- hsa-miR-5011-5p
- hsa-miR-506-5p
- hsa-miR-508-5p
- hsa-miR-5589-5p
- hsa-miR-608
- hsa-miR-616-5p
- hsa-miR-640
- hsa-miR-6499-3p
- hsa-miR-6501-3p
- hsa-miR-6512-3p
- hsa-miR-6720-5p
- hsa-miR-6727-3p
- hsa-miR-6747-3p
- hsa-miR-6751-5p
- hsa-miR-6752-5p
- hsa-miR-6756-5p
- hsa-miR-6763-5p
- hsa-miR-6766-5p
- hsa-miR-6769b-5p
- hsa-miR-6778-3p
- hsa-miR-6781-3p
- hsa-miR-6785-5p
- hsa-miR-6787-3p
- hsa-miR-6790-3p
- hsa-miR-6803-5p
- hsa-miR-6814-5p
- hsa-miR-6821-3p
- hsa-miR-6825-5p
- hsa-miR-6835-5p
- hsa-miR-6842-5p
- hsa-miR-6849-3p
- hsa-miR-6883-5p
- hsa-miR-7107-5p
- hsa-miR-7110-5p
- hsa-miR-744-5p
- hsa-miR-760
- hsa-miR-764
- hsa-miR-766-3p
- hsa-miR-7703
- hsa-miR-873-5p
- hsa-miR-890
- hsa-miR-891a-3p
- hsa-miR-892c-5p
- hsa-miR-92a-2-5p
- hsa-miR-939-5p
